Organism: Xenopus tropicalis
Source: Gene Ontology annotations
Aspect: biological process
Evidence codes: IBA biological aspect of ancestor

Genes annotated directly (1):
- kmt5a (lysine methyltransferase 5A): involved in, IBA

Further genes annotated to more specific terms (1):
- eef1e1 (eukaryotic translation elongation factor 1 epsilon 1)

GO term: regulation of DNA damage response, signal transduction by p53 class mediator
Any process that modulates the frequency, rate or extent of the cascade of processes induced by the cell cycle regulator phosphoprotein p53, or an equivalent protein, in response to the detection of DNA damage.
Identifier: GO:0043516
Synonyms: regulation of p53 induced by DNA damage response
Parent terms: is a regulation of cellular response to stress; is a regulation of signal transduction by p53 class mediator
Regulates: regulates DNA damage response, signal transduction by p53 class mediator
Child terms with annotated genes: positive regulation of DNA damage response, signal transduction by p53 class mediator (1)
